NR1H2
Homo sapiens, Harmonizome dataset Pathway Commons Protein-Protein Interactions

nuclear receptor subfamily 1, group H, member 2. The liver X receptors, LXRA (NR1H3; MIM 602423) and LXRB, form a subfamily of the nuclear receptor superfamily and are key regulators of macrophage function, controlling transcriptional programs involved in lipid homeostasis and inflammation. The inducible LXRA is highly expressed in liver, adrenal gland, intestine, adipose tissue, macrophages, lung, and kidney, whereas LXRB is ubiquitously expressed. Ligand-activated LXRs form obligate heterodimers with retinoid X receptors (RXRs; see MIM 180245) and regulate expression of target genes containing LXR response elements (summary by Korf et al., 2009 [PubMed 19436111]).[supplied by OMIM, Jan 2010] (NCBI Entrez Gene Database, 7376)

Link: http://www.ncbi.nlm.nih.gov/gene/7376
Set type: interacting protein
Association: protein-protein associations from low-throughput or high-throughput protein-protein interaction data
Measurement: association by data aggregation

Genes (61):
ABCA1 ABCA12 ACVRL1 BAG6 CAMK2G CDKN1A CHD3 CIDEA COL4A5 CORO2A CRELD2 CSAD DUSP12 ERG28 FAF1 FOXO3 HDAC4 HMGXB4 ING3 KDM1A LAMC3 MDFI MED1 MPP1 NCOA1
NCOA2 NCOA3 NCOA6 NCOR1 NCOR2 NPY NR0B2 NRIP1 PCDH17 PDCD4 PIAS1 PPARGC1B PRKCA RARA RMI1 ROBO2 RXRA RXRB RXRG SCG5 SENP3 SIRT1 SMARCA4 SMPD1 SORBS2
SPRY2 SRC SUV39H1 TMEM161A UBE2D1 UBE2I USP7 VDR VIM YY1 ZXDC
